# bunazosin

Organism: Homo sapiens
Source: DrugCentral

Targets (4):
- ADRA1B (adrenoceptor alpha 1B): antagonist; mechanism of action; gpcr
- ADRA1A (adrenoceptor alpha 1A): antagonist; mechanism of action; gpcr
- ADRA2B (adrenoceptor alpha 2B): gpcr
- NQO2 (N-ribosyldihydronicotinamide:quinone dehydrogenase 2): enzyme
